Organism: Homo sapiens
Source: Enrichr library PFOCR Pathways 2023
Set type: genes read from a pathway figure of a published paper
Resource: https://pfocr.wikipathways.org/

Genes (17):
ECM1 CD14 GSTP2 SERPINC1 FCGR3B HLA-DRB1 FABP4 PRDX6 BAX GSTP-PS B2M GSTP1 IFT25 FCGR4 CASP14 GMFB FCGR3A

Gene list: PMC5393394 F5
Study: PMC5393394
